Organism: Homo sapiens
Source: miEAA, miRTarBase mature

microRNAs (96):
- hsa-let-7c-3p
- hsa-miR-106a-5p
- hsa-miR-106b-5p
- hsa-miR-1248
- hsa-miR-1257
- hsa-miR-125b-5p
- hsa-miR-129-5p
- hsa-miR-143-5p
- hsa-miR-17-5p
- hsa-miR-186-5p
- hsa-miR-190a-5p
- hsa-miR-190b-5p
- hsa-miR-196a-5p
- hsa-miR-196b-5p
- hsa-miR-20a-5p
- hsa-miR-20b-5p
- hsa-miR-21-5p
- hsa-miR-221-3p
- hsa-miR-26a-5p
- hsa-miR-3127-3p
- hsa-miR-3140-3p
- hsa-miR-3177-5p
- hsa-miR-329-5p
- hsa-miR-330-3p
- hsa-miR-3606-3p
- hsa-miR-3667-3p
- hsa-miR-3679-3p
- hsa-miR-3919
- hsa-miR-3927-3p
- hsa-miR-3978
- hsa-miR-4300
- hsa-miR-4302
- hsa-miR-4451
- hsa-miR-4455
- hsa-miR-4503
- hsa-miR-4511
- hsa-miR-452-3p
- hsa-miR-455-3p
- hsa-miR-4633-3p
- hsa-miR-4727-5p
- hsa-miR-4756-3p
- hsa-miR-4769-3p
- hsa-miR-4778-3p
- hsa-miR-5001-3p
- hsa-miR-5088-3p
- hsa-miR-5093
- hsa-miR-5094
- hsa-miR-513a-3p
- hsa-miR-513c-3p
- hsa-miR-519a-3p
- hsa-miR-519b-3p
- hsa-miR-519c-3p
- hsa-miR-519d-3p
- hsa-miR-520a-3p
- hsa-miR-520b-3p
- hsa-miR-526b-3p
- hsa-miR-544a
- hsa-miR-548az-5p
- hsa-miR-548b-3p
- hsa-miR-548t-5p
- hsa-miR-549a-3p
- hsa-miR-5582-5p
- hsa-miR-5585-3p
- hsa-miR-5587-5p
- hsa-miR-5591-5p
- hsa-miR-5696
- hsa-miR-574-5p
- hsa-miR-579-3p
- hsa-miR-6090
- hsa-miR-615-3p
- hsa-miR-6500-5p
- hsa-miR-664b-3p
- hsa-miR-6726-5p
- hsa-miR-6733-3p
- hsa-miR-6734-3p
- hsa-miR-6738-3p
- hsa-miR-6756-3p
- hsa-miR-6770-5p
- hsa-miR-6782-3p
- hsa-miR-6792-5p
- hsa-miR-6801-5p
- hsa-miR-6817-5p
- hsa-miR-6826-3p
- hsa-miR-6827-5p
- hsa-miR-6831-5p
- hsa-miR-6866-5p
- hsa-miR-6867-5p
- hsa-miR-6868-3p
- hsa-miR-6871-5p
- hsa-miR-6875-3p
- hsa-miR-759
- hsa-miR-7856-5p
- hsa-miR-8063
- hsa-miR-920
- hsa-miR-92b-3p
- hsa-miR-93-5p

microRNA set: MAP3K2
